Central Y-shaped metacarpal
Homo sapiens, DisGeNET, all sources

UMLS: C1848597
Class: Finding

Score 0.1 to 0.3 (9):
- PDE6D (phosphodiesterase 6D)
- OFD1 (OFD1 centriole and centriolar satellite protein)
- KIAA0753 (KIAA0753)
- TCTN3 (tectonic family member 3)
- INTU (inturned planar cell polarity protein)
- TMEM216 (transmembrane protein 216)
- CPLANE1 (ciliogenesis and planar polarity effector complex subunit 1)
- FAM149B1 (family with sequence similarity 149 member B1)
- KIF7 (kinesin family member 7)
